Organism: Homo sapiens
Source: DisGeNET, all sources
Class: Disease or Syndrome

Score 0.3 or more (4):
- ATP2A2 (ATPase sarcoplasmic/endoplasmic reticulum Ca2+ transporting 2)
- NOS2 (nitric oxide synthase 2)
- PLN (phospholamban)
- TNF (tumor necrosis factor)

Score below 0.1, mostly text-mined (2):
TNNI3 CAT

Disease: Myocardial Stunning
UMLS: C0206146
